Disease: Schindler disease type 3
Species: Homo sapiens
Database: Rat Genome Database disease ontology annotations
Description: A Schindler disease characterized by mild to moderate neurologic manifestations with onset after infancy but earlier than in Schindler disease type 3 that has material basis in homozygous or compound heterozygous mutation in the NAGA gene on chromosome 22q13.2.
Identifier: DOID:0112320
Synonyms: alpha-N-acetylgalactosaminidase deficiency type 3; Alpha-N-Acetylgalactosaminidase Deficiency, Type III; NAGA deficiency type 3; NAGA DEFICIENCY, TYPE III; SCHINDLER DISEASE, TYPE III
Parent terms: is a Schindler disease
Evidence codes: IAGP association of genotype and phenotype

Genes annotated directly (1):
- NAGA (alpha-N-acetylgalactosaminidase): IAGP from ClinVar PMID:11251574
